# extracellular matrix organization (GO:0030198)

Organism: Drosophila melanogaster
Source: FlyEnrichr library GO Biological Process GeneRIF
Set type: genes linked to the term through PubMed papers that mention both

Genes (12):
- crb (crumbs)
- Egfr (Epidermal growth factor receptor)
- fon (fondue)
- for (foraging)
- Gyc76C (Guanylyl cyclase at 76C)
- knk (knickkopf)
- Lsp1gamma (Larval serum protein 1 gamma)
- magu (magu)
- obst-A (obstructor-A)
- Rab11 (Rab11)
- serp (serpentine)
- sog (short gastrulation)
